# DCLK1 (doublecortin like kinase 1)

Organism: Homo sapiens
Source: KEA3, GTEx.coexp library
Content: genes co-expressed with the kinase across GTEx samples

Co-expressed genes (300):
CSMD1 MAP2K4 SLC6A17 MDGA2 CCDC184 LRRTM4 CNTNAP2 SERPINI1 WDR7 REEP2 CDK5R1 RTN3 NAP1L5 GAP43 PPP3R1 GABRA1 SLC2A13 ATP6V1C1 DACH2 PCDH19 SMIM17 PGM2L1 SCN1A SYT1 PPP2R2B
ELAVL2 TMEM196 INPP5F GRIN3A CEND1 ADGRA1 THY1 TSPYL4 DLG4 PLPPR5 CALM1 PPFIA2 KCNC2 NDFIP1 SLC9A6 NRCAM GABRG2 LRRTM2 RAPGEF4-AS1 GLRB GRM5 GABBR2 ZNF365 DNAJC6 SV2A
ACOT7 ATL1 KIFAP3 DCX SYT3 SYT13 NECAB1 MCHR2 DLGAP2 DLG2 PTPRD-DT RPH3A OR14I1 SMIM10L2B LMO4 KCNIP4 CBLN2 GDAP1 CALM3 KCNV1 ADGRB2 NAP1L2 CNRIP1 EFNB3 RTN4
AGBL4 DPF1 TAFA1 TMEM130 LINGO1 SLITRK1 PABPC1L2B ASIC2 ATP1A3 PRKACB CADPS MORN4 AK5 LRRTM3 FAM234B SORCS3 EPHX4 OLFM3 AJAP1 BEX5 LRFN5 SYNJ1 TCEAL7 PTPRT CNTNAP5
JPH3 TPPP VSTM2A FBLL1 INSM2 ZDHHC22 VWC2L LRRC4C MAP7D2 CDH8 CASKIN1 TMEM132D BEX1 BEX4 LINC01234 CHRNB2 CHN1 B4GAT1 GPRASP2 PPP4R4 SEPTIN3 ATP6V1H PPP2R2C MAP1A VSTM2A-OT1
EPB41L1 GAD1 ATCAY GDAP1L1 SCN3A NECAP1 CADM2 PREPL HECW1 YWHAB PHF24 CACNG3 KIF5A MAP2 CSMD3 FAM81A SEZ6L BRSK1 TAGLN3 SYN1 KCNQ3 C1orf216 ANKRD34C-AS1 PTPRN2 ENC1
HCN1 DYNC1I1 GPR45 NRSN1 HS3ST4 CREG2 VSNL1 LHFPL4 HPCAL4 RAB6B BMERB1 NOVA2 KRT222 NEFM KCTD16 MAGEE1 MCHR1 NELL1 MYT1L FAIM2 NALF1 MOAP1 GRM7 FAM163B BRINP1
UCHL1 SYP YWHAH SYT11 CAMK1G WSB2 CELF4 NAPB INA NCAM2 VXN SYN2 PNMA2 ELMOD1 SULT4A1 GABRA3 ATP6V0A1 RTN1 GRIA2 SYT5 YWHAG NRG3 CSRNP3 DLGAP1 SYN3
NCALD GABRB3 OLFM1 CACNG8 RIMS3 ARF3 ASTN1 SCAMP5 SCN3B GRIA3 SLITRK5 CLEC2L RAB3C GNB1 ERC2 DPP10 TBR1 MAPK10 SLC4A10 PRKAR1B PACSIN1 KIF3C FRMPD4 RGS7 NAPG
SERINC1 STMN3 SYNGR3 TAFA2 ATP6V1A PNMA3 KCNS2 NYAP1 SNPH IDS C11orf87 NRSN2 FAM120A2P CDK5R2 PABPC1L2A C2orf80 CAMK2A CTXN2 CELF5 PLPPR4 TMEM59L SGTB APBA1 GPRASP3 LRFN2
RAB3A AAK1 PNMA8B ASPNAT KIF3A ELFN2 GRIN2A TUBB2A APP VSTM5 ARHGEF9 GRIN2B MLLT11 SNTG1 VAMP2 MYO5A RAB6A NAP1L3 RGS4 CEP15 GRIN1 AMPH CDH9 LINC01122 FRRS1L
NELL2 PJA2 RIMKLA SCAMP1 PCDH8 ELAVL4 PTPRA SLC35F1 KIAA1549L EPHA5 JAKMIP1 CCK PFN2 KIF1A ATP9A SVOP NSF TMEM271 MIR124-2HG ANKS1B NETO1 PNMA8A LINC02389 GNG3 HMGCLL1
